Organism: Homo sapiens
Source: Enrichr library DisGeNET
Set type: genes associated with a disease
Resource: https://www.disgenet.org

Genes (13):
SDHA MDH2 SDHAF2 FH VHL RET SDHB NME1 KIF1B MAX SDHD TMEM127 SDHC

Gene list: Elevated urinary dopamine
